Organism: Danio rerio
Source: ZFIN single-gene phenotypes, by affected structure or process
Aspect: biological process

Genes whose perturbation gives this phenotype (1):
- fam20b (FAM20B glycosaminoglycan xylosylkinase): (disrupted) fam20b<b1127/b1127> (AB) ZDB-PUB-110914-16

Further genes annotated to more specific terms (5):
- b3gat3 (beta-1,3-glucuronyltransferase 3 (glucuronosyltransferase I))
- chsy1 (chondroitin sulfate synthase 1)
- ext2 (exostosin glycosyltransferase 2)
- extl3 (exostosin like glycosyltransferase 3)
- uxs1 (UDP-glucuronate decarboxylase 1)

Phenotype: proteoglycan biosynthetic process
The chemical reactions and pathways resulting in the formation of proteoglycans, any glycoprotein in which the carbohydrate units are glycosaminoglycans.
Identifier: GO:0030166
Synonyms: proteoglycan anabolism; proteoglycan biosynthesis; proteoglycan formation; proteoglycan synthesis
Parent terms: is a proteoglycan metabolic process; is a glycoprotein biosynthetic process
Child terms with annotated genes: heparan sulfate proteoglycan biosynthetic process (4); chondroitin sulfate proteoglycan biosynthetic process (4)
